Disease: Hypercholesterolemia
Species: Homo sapiens
Database: DisGeNET, curated associations
UMLS: C0020443
Class: Disease or Syndrome

Associated genes (39):
- APOB (apolipoprotein B): score 0.90; CTD, GENOMICS_ENGLAND; 3 papers
- LDLR (low density lipoprotein receptor): score 0.90; CTD, GENOMICS_ENGLAND; 6 papers
- APOE (apolipoprotein E): score 0.70; CTD; 4 papers
- CYP7A1 (cytochrome P450 family 7 subfamily A member 1): score 0.70; CTD; 1 papers
- PCSK9 (proprotein convertase subtilisin/kexin type 9): score 0.70; CTD, GENOMICS_ENGLAND; 2 papers
- LPL (lipoprotein lipase): score 0.68; CTD, GENOMICS_ENGLAND; 1 papers
- HMGCR (3-hydroxy-3-methylglutaryl-CoA reductase): score 0.60; CTD; 1 papers
- ABCA1 (ATP binding cassette subfamily A member 1): score 0.55; CTD, GENOMICS_ENGLAND; 1 papers
- LEP (leptin): score 0.54; CTD; 1 papers
- LIPC (lipase C, hepatic type): score 0.54; GENOMICS_ENGLAND; 0 papers
- CETP (cholesteryl ester transfer protein): score 0.50; GENOMICS_ENGLAND; 0 papers
- LDLRAP1 (low density lipoprotein receptor adaptor protein 1): score 0.49; GENOMICS_ENGLAND; 1 papers
- ABCG8 (ATP binding cassette subfamily G member 8): score 0.47; GENOMICS_ENGLAND; 1 papers
- APOC3 (apolipoprotein C3): score 0.46; GENOMICS_ENGLAND; 0 papers
- ABCG5 (ATP binding cassette subfamily G member 5): score 0.46; GENOMICS_ENGLAND; 0 papers
- LIPA (lipase A, lysosomal acid type): score 0.44; GENOMICS_ENGLAND; 0 papers
- LPA (lipoprotein(a)): score 0.40; CTD; 1 papers
- APOA1 (apolipoprotein A1): score 0.36; GENOMICS_ENGLAND; 0 papers
- SCARB1 (scavenger receptor class B member 1): score 0.35; GENOMICS_ENGLAND; 0 papers
- PON1 (paraoxonase 1): score 0.35; CTD; 1 papers
- VCAM1 (vascular cell adhesion molecule 1): score 0.34; CTD; 1 papers
- SELE (selectin E): score 0.32; CTD; 1 papers
- CES1 (carboxylesterase 1): score 0.31; CTD; 1 papers
- GPD1 (glycerol-3-phosphate dehydrogenase 1): score 0.31; GENOMICS_ENGLAND; 0 papers
- NR4A3 (nuclear receptor subfamily 4 group A member 3): score 0.31; CTD; 1 papers
- STAP1 (signal transducing adaptor family member 1): score 0.31; GENOMICS_ENGLAND; 1 papers
- COL3A1 (collagen type III alpha 1 chain): score 0.30; CTD; 1 papers
- CTF1 (cardiotrophin 1): score 0.30; CTD; 1 papers
- EDN1 (endothelin 1): score 0.30; CTD; 1 papers
- ICAM1 (intercellular adhesion molecule 1): score 0.30; CTD; 1 papers
- LCAT (lecithin-cholesterol acyltransferase): score 0.30; GENOMICS_ENGLAND; 0 papers
- MTTP (microsomal triglyceride transfer protein): score 0.30; GENOMICS_ENGLAND; 0 papers
- MYLK (myosin light chain kinase): score 0.30; CTD; 1 papers
- NOX1 (NADPH oxidase 1): score 0.30; CTD; 1 papers
- ANGPTL3 (angiopoietin like 3): score 0.30; GENOMICS_ENGLAND; 0 papers
- SAR1B (secretion associated Ras related GTPase 1B): score 0.30; GENOMICS_ENGLAND; 0 papers
- LMF1 (lipase maturation factor 1): score 0.30; GENOMICS_ENGLAND; 0 papers
- GPIHBP1 (glycosylphosphatidylinositol anchored high density lipoprotein binding protein 1): score 0.30; GENOMICS_ENGLAND; 0 papers
- NCF1 (neutrophil cytosolic factor 1): score 0.30; CTD; 1 papers
